Therapeutic Target Database, successful target

Drugs by highest clinical status
Approved: Polidocanol (modulator)

Synonyms: Endothelium of blood vessels
Target: Endothelium of blood vessels (Endothelium)
